# anterior commissure morphogenesis (GO:0021960)

Organism: Mus musculus
Source: miEAA, GO Annotations indirect mature

microRNAs (47):
mmu-let-7b-5p, mmu-miR-1199-5p, mmu-miR-124-3p, mmu-miR-136-5p, mmu-miR-139-3p, mmu-miR-17-5p, mmu-miR-194-5p, mmu-miR-1948-3p, mmu-miR-1969, mmu-miR-1b-5p, mmu-miR-205-5p, mmu-miR-223-3p, mmu-miR-297b-3p, mmu-miR-301b-3p, mmu-miR-30e-5p, mmu-miR-324-3p, mmu-miR-329-3p, mmu-miR-344d-3p, mmu-miR-344e-3p, mmu-miR-34b-3p, mmu-miR-362-3p, mmu-miR-3967, mmu-miR-410-3p, mmu-miR-452-3p, mmu-miR-466a-3p,
mmu-miR-466b-3p, mmu-miR-466c-3p, mmu-miR-466d-3p, mmu-miR-466d-5p, mmu-miR-466e-3p, mmu-miR-466f, mmu-miR-466i-3p, mmu-miR-466i-5p, mmu-miR-466k, mmu-miR-466l-5p, mmu-miR-466m-3p, mmu-miR-466o-3p, mmu-miR-466p-3p, mmu-miR-467g, mmu-miR-5101, mmu-miR-5121, mmu-miR-590-3p, mmu-miR-669m-3p, mmu-miR-712-5p, mmu-miR-743a-3p, mmu-miR-743b-3p, mmu-miR-7b-5p
